# neurodegeneration with brain iron accumulation 4

Organism: Mus musculus
Source: Alliance of Genome Resources disease annotations
Evidence codes: IEA electronic annotation; TAS traceable author statement

A neurodegeneration with brain iron accumulation that has material basis in autosomal recessive inheritance of mutation in the C19orf12 gene on chromosome 19q12.

Associated genes (1):
- 1600014C10Rik (RIKEN cDNA 1600014C10 gene): implicated, TAS (1600014C10Rik<em1(IMPC)J>) PMID:41239414 | implicated via orthology, IEA based on C19orf12 (Hsa), Nazo (Dme)

Identifier: DOID:0110738
Synonyms: MITOCHONDRIAL PROTEIN-ASSOCIATED NEURODEGENERATION; MPAN; NBIA4; NBIA due to C19orf12 mutation; neurodegeneration with brain iron accumulation due to C19orf12 mutation; neurodegeneration with brain iron accumulation type 4
Parent terms: is a autosomal recessive disease; is a neurodegeneration with brain iron accumulation
